# maturity-onset diabetes of the young type 2

Organism: Homo sapiens
Source: Rat Genome Database disease ontology annotations
Evidence codes: EXP inferred from experiment; IAGP association of genotype and phenotype; ISS sequence or structural similarity

A maturity-onset diabetes of the young that has material basis in heterozygous mutation in the GCK gene on chromosome 7p13.

Genes annotated directly (3):
- GCK (glucokinase): EXP from CTD PMID:21115832; IAGP from ClinVar; IAGP from OMIM; 65 more
- UCP2 (uncoupling protein 2): IAGP from ClinVar
- HNF4A (hepatocyte nuclear factor 4 alpha): IAGP from ClinVar

Identifier: DOID:0111100
Synonyms: maturity-onset diabetes of the young, type II; MODY2; MODY, Glucokinase-Related; MODY, type 2; MODY, type II
Parent terms: is a maturity-onset diabetes of the young
